Organism: Homo sapiens
Source: DSigDB
Evidence: PubChem bioassay activity

Targets (1):
- ESR1 (estrogen receptor 1): Potency 33.4915 uM; ER Potency (uM) 33.4915 uM

Compound: triazolam
